Organism: Homo sapiens
Source: Enrichr library MAGMA Drugs and Diseases
Set type: genes mapped to variants associated with a trait
Resource: https://github.com/nybell/drugsets/tree/main/DATA/GENESETS

Genes (10):
BAX, CYP1A2, CYP2C19, CYP2C9, CYP2D6, CYP2E1, CYP3A4, G6PD, HSD17B10, TOP2A

Set: ATC Code J01M
